Organism: Aspergillus nidulans FGSC A4
Source: Gene Ontology annotations
Aspect: biological process
Evidence codes: IEA electronic annotation

Genes annotated directly (1):
- ANIA_03696 (epsin): involved in, IEA

Further genes annotated to more specific terms (86):
acnA, ANIA_00056, ANIA_00306, ANIA_00317, ANIA_00660, ANIA_00673, ANIA_01073, ANIA_01089, ANIA_01181, ANIA_01462, ANIA_01741, ANIA_01768, ANIA_02050, ANIA_02465, ANIA_02516, ANIA_02663, ANIA_02756, ANIA_03232, ANIA_03302, ANIA_03408, ANIA_03424, ANIA_03732, ANIA_03807, ANIA_03842, ANIA_04150,
ANIA_04152, ANIA_04316, ANIA_04463, ANIA_04615, ANIA_04709, ANIA_04915, ANIA_05020, ANIA_05192, ANIA_05224, ANIA_05236, ANIA_05367, ANIA_05453, ANIA_05636, ANIA_05877, ANIA_05912, ANIA_06115, ANIA_06614, ANIA_06649, ANIA_07016, ANIA_07741, ANIA_07760, ANIA_08023, ANIA_08029, ANIA_08065, ANIA_08222,
ANIA_08499, ANIA_08798, ANIA_08831, ANIA_08842, ANIA_08862, ANIA_08903, ANIA_08912, ANIA_08915, ANIA_09063, ANIA_09105, ANIA_09146, ANIA_09359, ANIA_10136, ANIA_10692, ANIA_10804, ANIA_10861, ANIA_10893, ANIA_11104, aps2, apyA, cbf5, cch1, cdc42, creD, end3,
hulA, mirA, mirB, mirC, myoA, palF, pan1, sit1, yvc1, zrfA, zrfB

GO term: import into cell
The directed movement of some substance from outside of a cell into a cell. This may occur via transport across the plasma membrane or via endocytosis.
Identifier: GO:0098657
Parent terms: is a transport
Child terms with annotated genes: endocytosis (51); siderophore-iron import into cell (6); long-chain fatty acid import into cell (3); import across plasma membrane (27)
